# response to monosaccharide

Organism: Homo sapiens
Source: Harmonizome dataset GO Biological Process Annotations 2015
Set type: biological process

Any process that results in a change in state or activity of a cell or an organism (in terms of movement, secretion, enzyme production, gene expression, etc.) as a result of a monosaccharide stimulus. (Gene Ontology, GO_0034284)

Genes (114):
TH, NOX4, ERN1, CTSV, HNF1B, SLC34A2, GAS6, TXNIP, LEP, TGFBR2, CYBA, SELENOS, ILDR2, SREBF1, CPB2, NKX6-1, ACVR1C, GCK, EIF2B5, GCKR, NKX2-2, GPAM, PRKACA, TXN2, ACVR2B,
EIF2B3, SESN2, NR0B2, GJD3, SRF, SARM1, ANGPT2, PFKL, APOM, VCAM1, EGR1, ENSA, SLC29A1, THBS1, ITGA2, VAMP2, TGFB1, CMA1, PAX2, CCN2, NEUROD1, SPARC, EIF2B4, RMI1, CDKN1B,
GRIK5, ICAM1, APOA2, CYP7A1, PTEN, UCN3, PTPRN, SOD2, STAR, TCF7L2, XBP1, PAX6, SMAD2, BAD, LGALS1, IRS2, PKLR, GPLD1, GLUL, EIF2B2, RACK1, KCNJ11, PTGS2, GJB6, PDK3,
GYS2, ADIPOQ, GJA1, APOC3, SLC2A5, GIPR, SIDT2, MAFA, EIF2B1, PRLH, PPARD, UCP2, PFKFB2, SERPINF1, COL6A2, GPER1, SLC30A8, PPP3CA, TRH, SFTPC, GATA4, PCK2, TJP1, NPTX1, HNF4A,
GIP, ZNF236, RPS6KB1, AACS, GPX1, CYP11A1, NR1H4, SIN3A, SOX4, PTK2B, FKBP1B, NCF2, SLC26A6, PDX1

Link: http://amigo.geneontology.org/amigo/term/GO:0034284
